Organism: Mus musculus
Source: MSigDB 2026.2.Mm, GO biological process

Members (240):
Tnfsf13b Hes1 Ubd Hyal2 Gba1 Adamts13 Actr3 Rps6kb1 Adam9 Fabp4 Cd70 Tnfrsf1a Nkiras1 Gbp3 Mir143 Il6 Birc2 Mir378a Ybx3 Wdr35 Mir103-1 Acod1 Smpd1 Trim27 Tnfrsf18
Traf5 Has2 Hspa1b Cfl1 Cib1 Gas6 Traip Rraga Cldn18 Pias4 Ext1 Tnf Tnfrsf21 Ptk2b Rps3 Cx3cr1 Hipk1 Eda2r Dcstamp Ccr1 Ube2k Chi3l1 Mir222 Aim2 Slc2a4
Eed Traf3 Insr Mir101b Dicer1 Cebpa Naip1 Crhbp Foxo3 Otulin Cdip1 F2rl1 Txndc17 Myog Fas Ocstamp Zfp36 H2bc21 Edn1 Tnfrsf17 Mapk1 Cldn1 Col1a1 Brca1 Mir103-2
Rora Dbn1 Smpd4 Casp1 Gper1 Mapk3 Smpd3 Plvap Pck2 Commd7 Endog Tuba1a Usp7 Gata3 Ppp2cb Tmc8 Peli3 Cdk5r1 Mir148a Ccl2 Naip5 Snrnp70 Mir331 Slc22a5 Krt8
Cyba Cactin Irf1 Pck1 Sharpin Tank Syk Gsdme Aff3 Ankrd1 Sphk1 Asah1 Ikbip Mir494 Tifa Cd14 Adamts7 Prkn Mir467f Tnfrsf4 Zfp36l2 Zc3h12a Ripk1 Erbin Mir1195
Traf2 Tjp2 Nos2 Ikbkg Mir467b Spata2 Nfe2l2 Adam17 Gusb Mapk14 Hdac1 Nr2c2 Nrdc Cpne1 Rnf31 Bag4 Trp53 Tnfrsf13c Nsmaf Jak2 Tax1bp1 Mir146b Zfp36l1 Ptpn2 Nol3
Kcnj11 Mir221 Sfrp1 Casp8 Klf2 Rbck1 St18 Sirt1 Mir125b-2 Lims1 Prpf8 Sgms1 Pycard Gch1 Fos Nkx3-1 Mir690 Nmnat3 Pid1 Nr1d1 Trim32 Camp Xiap Akt1 Mmp8
Mir695 Naip2 Gpd1 Ass1 Ilk Nkiras2 Slc22a21 Adamts12 Mir1934 Actn4 Hspa1a Wfdc21 Apoa1 Tmsb4x Umod Map4k3 Adam10 Anxa4 Tradd Tnfrsf11a Birc3 Hyal1 Laptm5 Stat1 Adipoq
Zfand6 Ythdc2 Tnfrsf1b Cxcl16 Mir125b-1 Map3k7 Rffl Lcn2 Dab2ip Npnt Gps2 Tnfrsf11b Traf6 Hyal3 Nub1 Myod1 Rela Tnfsf18 Inpp5k Traf3ip2 Traf1 Ggt1 Card14 Nr1h4 Nfkb1
Krt18 Cyld Tnfsf11 Chuk Ccdc3 Cx3cl1 Postn Naip6 Pias3 Map2k7 Rack1 Birc7 Ikbkb Nfkbia Ccl5

Set: GOBP_RESPONSE_TO_TUMOR_NECROSIS_FACTOR
response to tumor necrosis factor
Exact source: GO:0034612
